GO term: sterol response element binding
Species: Rattus norvegicus
Database: Gene Ontology annotations
Description: Binding to a sterol response element (SRE), a nonpalindromic sequence found in the promoters of genes involved in lipid metabolism.
Identifier: GO:0032810
Synonyms: SRE binding
Parent terms: is a RNA polymerase II cis-regulatory region sequence-specific DNA binding
Aspect: molecular function
Evidence codes: IEA electronic annotation; ISO sequence orthology; ISS sequence or structural similarity

Genes annotated directly (3):
- Nr1h3 (nuclear receptor subfamily 1, group H, member 3): enables, ISO
- Smad3 (SMAD family member 3): enables, IEA; ISO
- Srebf1 (sterol regulatory element binding transcription factor 1): enables, IEA; ISO; ISS PMID:16407292
